Organism: Homo sapiens
Source: Enrichr library Cancer Cell Line Encyclopedia
Set type: genes highly expressed in a cancer cell line relative to other lines
Resource: https://portals.broadinstitute.org/ccle/home

Genes (336):
ADORA3 AFF1 AIF1 AKAP8 ALX4 AMER1 ANKRD13D ANKRD18A ANKRD53 ANKRD55 ANO7 ANP32A-IT1 APOBR ARFGAP2 ARG1 ARHGAP4 ARHGAP9 ARMC5 ARMH1 ASB14 ASIC1 ASIC5 ATAD3A ATG16L2 ATP8B4
AXIN1 AZU1 B3GNT7 B3GNT8 BAHCC1 BPI C1orf162 C1QTNF9 C9orf78 CABIN1 CACNA2D3 CALHM4 CAMK1 CAMKK2 CARD9 CATSPER2 CCDC137 CCDC88B CD244 CD300LF CD300LG CD33 CD4 CEACAM3 CEACAM4
CEACAM8 CEBPA CEBPE CFAP119 CFAP410 CFD CFP CHI3L1 CHIT1 CILP2 CLC CLCN7 CLEC12A CLEC5A CLTCL1 CNR2 COL23A1 CORO7 CRYBB2P1 CSF3R CSNK1G1 CSNK1G2 CST7 CTDP1 CTSG
CXCR2 CYBB D2HGDH DAZAP1 DCAF1 DDX28 DDX6 DEFA4 DEPDC5 DGCR11 DGKZ DHODH DOHH DOK3 DOT1L EHMT2 ELANE EP400 EPCIP EPX EXOSC7 EYS FAAP100 FAM194C FCAR
FCN1 FFAR4 FGR FLJ30430 FOXN2 FUT7 FYB1 GAPT GFI1 GHRLOS GIGYF1 GJD4 GPR183 GPR34 GPR85 GRB2 GRK6 GTF3C5 H1-4 HCK HDAC10 HK3 HNRNPA3P1 HP HYAL6P
IFNA16 IGHV4-34 IGLL1 IGSF10 IL17RA INO80D IPCEF1 IQCC IRAK3 IZUMO1 JRK KCNN2 KDM8 KIAA0930 KIAA1328 KIRREL3-AS3 KLF16 KMT2D LAIR1 LGALS12 LGALS9 LILRA2 LILRA5 LINC02873 LINC02877
LOC100131496 LOC100288432 LOC100505658 LOC100505702 LOC100505835 LOC100506226 LOC100506312 LOC100506502 LOC100506838 LOC100506882 LOC100506972 LOC100507433 LOC100507579 LOC100652912 LOC144817 LOC150577 LOC283663 LOC339166 LOC340094 LOC441009 LOC729296 LOC80054 LOC90834 LRCH4 LRP3
LRP5L LST1 LTC4S LTF LYL1 LYST MAN2B1 MAP4K2 MATK MCEMP1 MIR646HG MLC1 MNDA MPO MRPS34 MS4A3 MTMR8 MYO1F MYO1G N4BP2L2-IT2 NAA80 NBEAL2 NCF4 NCKAP1L NCLN
NEBL NECTIN1 NEU3 NFAM1 NFE2 NOP14-AS1 NTN3 NTNG2 NUCB2 NXF3 OLIG1 OR10H3 OR1J4 OR2H1 OR8G1 OSBPL5 P2RY13 P2RY2 PADI4 PARVG PCA3 PEX26 PIK3CB PIWIL4 PLAC8L1
PLB1 PLCB2 PLPPR3 POU5F1P4 PPARGC1B PPIEL PPP1R2C PRAM1 PRG2 PRG3 PRKCG PROK2 PROKR2 PRR22 PRRC2A PRTN3 PSTPIP1 PSTPIP2 PTPN7 PTPRCAP RASAL3 RASGRP2 REST RETN REXO1
RGL4 RHBDD3 RHOG RIN3 RNASE2 RNASE3 ROPN1L RPA4 RREB1 S100A8 S1PR4 SCARNA2 SDK2 SERPINB10 SFSWAP SFXN5 SH3BP1 SH3BP2 SIGLEC5 SIRPB1 SIRPB2 SLC11A1 SLC22A16 SLC22A31 SLC24A4
SLC25A10 SLC25A2 SLC39A3 SLC66A2 SLC75A1 SLX4 SNAPC4 SOFU1 SPI1 SPN SPNS3 SUCNR1 SYCP2L SYMPK TAB1 TAF1C TAGAP TAS2R7 TBC1D13 TELO2 TET2 TFEC THRA TMCO2 TMEM207
TMEM52B TMEM86B TNFRSF1B TNFSF13B TOB2 TRAV21 TRPC2 TRPM2 TSPAN32 TUBGCP6 TYROBP UBALD1 UBTF UPK3A USP20 USP36 VAPA VIT VPS18 WAS ZBTB12 ZBTB16 ZBTB40 ZNF169 ZNF182
ZNF221 ZNF324B ZNF407 ZNF408 ZNF417 ZNF526 ZNF628 ZNF814 ZNF835 ZNF865 ZSCAN20

Gene set: HL60 HAEMATOPOIETIC AND LYMPHOID TISSUE
